Gene set: acid secretion
Species: Homo sapiens
Database: Harmonizome dataset GO Biological Process Annotations 2015
Description: The controlled release of acid by a cell or a tissue. (Gene Ontology, GO_0046717)
Link: http://amigo.geneontology.org/amigo/term/GO:0046717
Set type: biological process

Genes (57):
- ANXA1 (annexin A1)
- GHRL (ghrelin and obestatin prepropeptide)
- AQP8 (aquaporin 8)
- SLC9A4 (solute carrier family 9 member A4)
- SNAP25 (synaptosome associated protein 25)
- NTRK2 (neurotrophic receptor tyrosine kinase 2)
- NMUR2 (neuromedin U receptor 2)
- UNC13B (unc-13 homolog B)
- ABCB11 (ATP binding cassette subfamily B member 11)
- CCKBR (cholecystokinin B receptor)
- GRM2 (glutamate metabotropic receptor 2)
- AQP9 (aquaporin 9)
- TSPOAP1 (TSPO associated protein 1)
- PLA2G4A (phospholipase A2 group IVA)
- MYO6 (myosin VI)
- NMB (neuromedin B)
- ACE (angiotensin I converting enzyme)
- PLA2G1B (phospholipase A2 group IB)
- PLA2G4F (phospholipase A2 group IVF)
- DRD3 (dopamine receptor D3)
- DRD4 (dopamine receptor D4)
- SLC38A2 (solute carrier family 38 member 2)
- DRD2 (dopamine receptor D2)
- GLS2 (glutaminase 2)
- KISS1R (KISS1 receptor)
- RIMS1 (regulating synaptic membrane exocytosis 1)
- CACNA1A (calcium voltage-gated channel subunit alpha1 A)
- PLA2G5 (phospholipase A2 group V)
- SYT1 (synaptotagmin 1)
- STXBP1 (syntaxin binding protein 1)
- PPFIA3 (PPFI scaffold protein A3)
- STARD10 (StAR related lipid transfer domain containing 10)
- STX1A (syntaxin 1A)
- MIP (major intrinsic protein of lens fiber)
- PPFIA1 (PPFI scaffold protein A1)
- SLC26A7 (solute carrier family 26 member 7)
- APBA1 (amyloid beta precursor protein binding family A member 1)
- VAMP2 (vesicle associated membrane protein 2)
- CACNB4 (calcium voltage-gated channel auxiliary subunit beta 4)
- AGXT (alanine--glyoxylate aminotransferase)
- BDKRB2 (bradykinin receptor B2)
- CPLX1 (complexin 1)
- NMU (neuromedin U)
- GLS (glutaminase)
- NHERF1 (NHERF family PDZ scaffold protein 1)
- SLC22A16 (solute carrier family 22 member 16)
- SLC26A6 (solute carrier family 26 member 6)
- RAB3A (RAB3A, member RAS oncogene family)
- PPFIA2 (PPFI scaffold protein A2)
- GIPC1 (GIPC PDZ domain containing family member 1)
- SLC17A7 (solute carrier family 17 member 7)
- TRPC4 (transient receptor potential cation channel subfamily C member 4)
- CHRM5 (cholinergic receptor muscarinic 5)
- PPFIA4 (PPFI scaffold protein A4)
- PNPLA8 (patatin like domain 8, phospholipase A2)
- HRH2 (histamine receptor H2)
- BDNF (brain derived neurotrophic factor)
